Gene set: PMC10247733-41408 2023 863 MOESM2 ESM.pdf-375-PBX1 PBX1
Species: Homo sapiens
Database: Enrichr library Rummagene transcription factors
Study: PMC10247733
Set type: gene sets mined from supplementary tables of open-access papers
Resource: https://rummagene.com/

Genes (36):
- PBX2 (PBX homeobox 2)
- PBX3 (PBX homeobox 3)
- PBX4 (PBX homeobox 4)
- PBXIP1 (PBX homeobox interacting protein 1)
- PC (pyruvate carboxylase)
- PCBD1 (pterin-4 alpha-carbinolamine dehydratase 1)
- PCBD2 (pterin-4 alpha-carbinolamine dehydratase 2)
- PCBP1 (poly(rC) binding protein 1)
- PCBP2 (poly(rC) binding protein 2)
- PCBP3 (poly(rC) binding protein 3)
- PCBP4 (poly(rC) binding protein 4)
- PCCA (propionyl-CoA carboxylase subunit alpha)
- PCCB (propionyl-CoA carboxylase subunit beta)
- PCDH1 (protocadherin 1)
- PCDH10 (protocadherin 10)
- PCDH11X (protocadherin 11 X-linked)
- PCDH11Y (protocadherin 11 Y-linked)
- PCDH12 (protocadherin 12)
- PCDH15 (protocadherin related 15)
- PCDH17 (protocadherin 17)
- PCDH18 (protocadherin 18)
- PCDH19 (protocadherin 19)
- PCDH20 (protocadherin 20)
- PCDH7 (protocadherin 7)
- PCDH8 (protocadherin 8)
- PCDH9 (protocadherin 9)
- PCDHA1 (protocadherin alpha 1)
- PCDHA10 (protocadherin alpha 10)
- PCDHA11 (protocadherin alpha 11)
- PCDHA13 (protocadherin alpha 13)
- PCDHA2 (protocadherin alpha 2)
- PCDHA3 (protocadherin alpha 3)
- PCDHA4 (protocadherin alpha 4)
- PCDHA5 (protocadherin alpha 5)
- PCDHA6 (protocadherin alpha 6)
- PCDHA8 (protocadherin alpha 8)
